Reye syndrome
Saccharomyces cerevisiae S288C, Alliance of Genome Resources disease annotations

A syndrome characterized by acute brain damage and liver function problems. It has been associated with aspirin consumption by children with viral illness, although it also occurs in the absence of aspirin use.

Identifier: DOID:14525
Synonyms: adult Reye's syndrome; Adult Reye Syndrome; Fatty Liver with Encephalopathy; Reye's Like Syndrome; Reye's syndrome; Reye Johnson Syndrome
Parent terms: is a syndrome; is a Metabolic Brain Diseases; is a steatotic liver disease
Evidence codes: IEA electronic annotation

Associated genes (8):
- ALY1 (Aly1p): implicated via orthology, IEA based on Txnip (Mmu)
- ALY2 (Aly2p): implicated via orthology, IEA based on Txnip (Mmu)
- CSR2 (Csr2p): implicated via orthology, IEA based on Txnip (Mmu)
- ECM21 (Ecm21p): implicated via orthology, IEA based on Txnip (Mmu)
- LDB19 (Ldb19p): implicated via orthology, IEA based on Txnip (Mmu)
- RIM8 (Rim8p): implicated via orthology, IEA based on Txnip (Mmu)
- ROD1 (Rod1p): implicated via orthology, IEA based on Txnip (Mmu)
- ROG3 (Rog3p): implicated via orthology, IEA based on Txnip (Mmu)
